Enterochromaffin-like cell carcinoid
Homo sapiens, Enrichr library DisGeNET

Set type: genes associated with a disease
Resource: https://www.disgenet.org

Genes (11):
MEN1, PIK3CD, PIK3CB, MMP7, PIK3CG, FGF2, GAST, PIK3CA, SMN2, SMN1, BCL2
